# Degenerative Diseases, Central Nervous System

Organism: Homo sapiens
Source: DisGeNET, curated associations
Class: Disease or Syndrome

Associated genes (39):
- APOD (apolipoprotein D): score 0.30; CTD; 1 papers
- APP (amyloid beta precursor protein): score 0.30; CTD; 2 papers
- CRYAB (crystallin alpha B): score 0.30; CTD; 1 papers
- EPO (erythropoietin): score 0.30; CTD; 1 papers
- FTH1 (ferritin heavy chain 1): score 0.30; CTD; 1 papers
- GDNF (glial cell derived neurotrophic factor): score 0.30; CTD; 1 papers
- GPX3 (glutathione peroxidase 3): score 0.30; CTD; 1 papers
- GSR (glutathione-disulfide reductase): score 0.30; CTD; 1 papers
- GSTM1 (glutathione S-transferase mu 1): score 0.30; CTD; 1 papers
- GSTM2 (glutathione S-transferase mu 2): score 0.30; CTD; 1 papers
- GSTM4 (glutathione S-transferase mu 4): score 0.30; CTD; 1 papers
- GSTM5 (glutathione S-transferase mu 5): score 0.30; CTD; 1 papers
- HCRT (hypocretin neuropeptide precursor): score 0.30; CTD; 1 papers
- HMOX1 (heme oxygenase 1): score 0.30; CTD; 3 papers
- IL6 (interleukin 6): score 0.30; CTD; 1 papers
- IDO1 (indoleamine 2,3-dioxygenase 1): score 0.30; CTD; 1 papers
- MAPT (microtubule associated protein tau): score 0.30; CTD; 2 papers
- MGST1 (microsomal glutathione S-transferase 1): score 0.30; CTD; 1 papers
- NGF (nerve growth factor): score 0.30; CTD; 1 papers
- NGFR (nerve growth factor receptor): score 0.30; CTD; 1 papers
- SERPINA1 (serpin family A member 1): score 0.30; CTD; 1 papers
- PKD2 (polycystin 2, transient receptor potential cation channel): score 0.30; CTD; 1 papers
- SEPTIN5 (septin 5): score 0.30; CTD; 1 papers
- PSEN1 (presenilin 1): score 0.30; CTD; 1 papers
- ATXN1 (ataxin 1): score 0.30; CTD; 1 papers
- SELENOP (selenoprotein P): score 0.30; CTD; 1 papers
- SNCA (synuclein alpha): score 0.30; CTD; 4 papers
- SOD2 (superoxide dismutase 2): score 0.30; CTD; 3 papers
- SPTAN1 (spectrin alpha, non-erythrocytic 1): score 0.30; CTD; 1 papers
- TBCD (tubulin folding cofactor D): score 0.30; CTD; 1 papers
- VIM (vimentin): score 0.30; CTD; 1 papers
- PDE8B (phosphodiesterase 8B): score 0.30; CTD; 1 papers
- KYNU (kynureninase): score 0.30; CTD; 1 papers
- INA (internexin neuronal intermediate filament protein alpha): score 0.30; CTD; 1 papers
- GSTO1 (glutathione S-transferase omega 1): score 0.30; CTD; 1 papers
- SIRT1 (sirtuin 1): score 0.30; CTD; 2 papers
- TTC19 (tetratricopeptide repeat domain 19): score 0.30; CTD; 1 papers
- AGPAT3 (1-acylglycerol-3-phosphate O-acyltransferase 3): score 0.30; CTD; 1 papers
- PANK2 (pantothenate kinase 2): score 0.30; CTD; 2 papers

UMLS: C0270715
